response to electrical stimulus
Homo sapiens, Harmonizome dataset GO Biological Process Annotations 2015

Any process that results in a change in state or activity of a cell or an organism (in terms of movement, secretion, enzyme production, gene expression, etc.) as a result of an electrical stimulus. (Gene Ontology, GO_0051602)

Link: http://amigo.geneontology.org/amigo/term/GO:0051602
Set type: biological process

Genes (39):
TACR2 S100A13 MYOG ADSS1 OXT CRH P2RX7 BDNF SRC EPO NEUROD2 BTG2 TH GNAT1 MSTN CRHR1 PALM EGR1 REST NTRK1 NRF1 XBP1 NSMF AIF1 GJB6
IL6 MYO6 SOD2 GRM1 CD14 RPE65 TRIM63 NGF TACR1 RPS6KB1 ADSS2 SLC9A1 KCNJ3 RAB3A
